Disease: nuclear type mitochondrial complex I deficiency 21
Species: Homo sapiens
Database: Rat Genome Database disease ontology annotations
Description: A nuclear type mitochondrial complex I deficiency that has material basis in homozygous or compound heterozygous mutation in the NUBPL gene on chromosome 14q12.
Identifier: DOID:0112088
Synonyms: MC1DN21; NUBPL-RELATED CONDITION
Parent terms: is a autosomal recessive disease; is a nuclear type mitochondrial complex I deficiency
Evidence codes: IAGP association of genotype and phenotype

Genes annotated directly (2):
- NUBPL (NUBP iron-sulfur cluster assembly factor, mitochondrial): IAGP from ClinVar; IAGP from OMIM; IAGP from ClinVar PMID:16199547; 5 more
- SERPINA1 (serpin family A member 1): IAGP from ClinVar PMID:14767073
